PMC7893038-41598 2021 83450 MOESM2 ESM.xlsx-SBP Average AA-GENE TEAD1
Homo sapiens, Enrichr library Rummagene transcription factors

Study: PMC7893038
Set type: gene sets mined from supplementary tables of open-access papers
Resource: https://rummagene.com/

Genes (17):
OR4A15, TRANK1, UHRF1, MRPL35, WDR7, PDE3A, INPP5A, JCAD, ZEB2, UBE2I, AHDC1, MEIS1, LCORL, KDM4B, MRPL20, CLEC16A, OSR1
